Relations of Homo sapiens MAML3 in MSigDB transcription factor motif sets, through Pathway Commons

MAML3 has its expression controlled by ATF3; CRX; DDIT3; E2F1; ESR1; FOXC1; FOXF2; FOXO4; GATA1; GATA2; GATA3; IRF8; KAT2B; LEF1; LMO2; MAX; MEF2A; MYC; NKX2-1; PAX2; PAX5; PAX6; PDX1; PITX2; POU2F1.
MAML3 has its expression controlled by SOX5; SREBF1; SRY; STAT5A; ZEB1; ZIC1.